Gene set: SHSY5Y AUTONOMIC GANGLIA
Species: Homo sapiens
Database: Enrichr library Cancer Cell Line Encyclopedia
Set type: genes highly expressed in a cancer cell line relative to other lines
Resource: https://portals.broadinstitute.org/ccle/home

Genes (425):
MARCHF11, ABCB1, ACTL6B, ACVR2B, ADAM21, ADAMTS9, ADAMTS9-AS2, ADCY1, ADCYAP1R1, ADGRB2, ADGRB3, ALK, AMH, AMT, ANKDD1A, ANKRD13B, ANKRD33, ANKRD45, AP3B2, APC2, ARHGAP36, ARK2C, ARMCX4, ASIC3, ASTN1,
ATAT1, ATCAY, ATP1A3, ATP2B3, ATP6V1G2, ATRNL1, BEGAIN, BEND4, BSN, C11orf96, C3orf18, C6, C7, CACNA1B, CACNA1G, CACNA2D2, CACNG2, CACNG4, CADM2, CAMKV, CASTOR3P, CBFA2T2, CCDC136, CCDC152, CCDC181,
CCDC184, CCNYL2, CCSER1, CDC42, CDKL3, CELF3, CELF4, CELF5, CELF6, CELSR3, CEP44, CFAP91, CHGA, CHRM3, CHRNA3, CLASP2, CLIP3, CNTFR, CNTN4, COLEC11, CORO6, COX4I2, COX8C, CPXM1, CRIPAK,
CRMP1, CRTAC1, CSRNP3, CTNNA2, CUX2, DACT3, DAND5, DBH, DCAF7, DCHS1, DCLK2, DCX, DDX25, DGKI, DHPS, DKK2, DLK1, DNAJC27, DOK6, DPP10, DPP6, DPYSL4, DPYSL5, EBF4, ELAVL3,
ELAVL4, EML5, ERC2, ESRRG, EXOC4, FAM13C, FAM163A, FAM222A, FAM228A, FBLL1, FBXL14, FEV, FGF14, FIMP1, FKBP1B, FLJ45983, FNDC11, FOXR2, FRS3, FSTL5, FUT9, GALNT13, GAP43, GATA2, GATA3,
GCK, GDAP1L1, GFRA3, GGTA1P, GLT1D1, GNAO1, GNG4, GNG8, GPC2, GPR173, GPRASP1, GREB1, GRIA2, GRIA3, GRIP2, GRK3, GRM7, GRM8, GUCA1A, HAND1, HAND2, HAND2-AS1, HCN3, HDAC9, HFM1,
HPCAL4, HSD11B1L, HTR1E, ICA1, IGLON5, IGSF9B, IL17RD, IL7, ING4, INSM2, ISL1, ISLR2, JAKMIP1, JPH3, JPH4, KCNB1, KCNC1, KCNH8, KCNT2, KIF26A, KLF3-AS1, KLHDC1, KRABD2, LAMB2P1, LAMP5,
LHFPL4, LINGO2, LMO1, LOC100128288, LOC100128511, LOC100129858, LOC100130502, LOC100294362, LOC100505483, LOC100505576, LOC100505727, LOC100505832, LOC100505938, LOC100506108, LOC100506312, LOC100506354, LOC100506425, LOC100507043, LOC100507110, LOC100507186, LOC100507322, LOC100507410, LOC100507440, LOC100507468, LOC100507557,
LOC100507563, LOC100507653, LOC144571, LOC147670, LOC150568, LOC157627, LOC283731, LOC284440, LOC284751, LOC286059, LOC286367, LOC401176, LOC645722, LOC728052, LOC728819, LOC731789, LRP2BP, LRRC39, LRRTM2, LSAMP, MAB21L1, MAGI1, MAML3, MAP6, MAST1,
MATCAP1, MEX3A, MIAT, MORN4, MRAP2, MYO16, MYT1L, NAALAD2, NACAD, NAT16, NCAN, NEFM, NEXMIF, NKAIN1, NMNAT2, NNAT, NPFFR2, NPY, NRCAM, NRSN1, NRXN2, NSG1, NSG2, NUDT10, OBSCN,
OGDHL, OPRM1, OTOR, PACRG, PAK3, PAK5, PAXBP1-AS1, PCBP3, PCDH17, PCDHAC2, PCDHB3, PCDHB4, PCDHB6, PDE4C, PDZD4, PHF21B, PHOX2A, PHOX2B, PHYHIPL, PIWIL1, PLCD4, PLCXD3, PLD5, PLPPR4, PLPPR5,
PLXNA4, POPDC2, PPEF1, PPFIA4, PPIEL, PREPL, PROX1, PRRT2, PSD2, PTPN5, PTPRN, PURG, RAB3C, RADIL, RAPGEF4, RASL11B, RBM20, RBMS3, RD3, RET, RFPL1S, RFX3, RGS4, RGS5, RIC3,
RIIAD1, RIMBP2, RIMS4, RIPPLY2, RIT2, RLN1, RND2, RNF112, RNF150, RORB, RP1-177G6.2, RPH3A, RTL5, RTN1, RUNDC3A, RUNDC3B, SCG3, SCN3B, SEC61A2, SGIP1, SGSM1, SHC2, SHD, SHF, SILC1,
SIX3, SLC10A4, SLC18A1, SLC22A17, SLC26A10P, SLC29A4, SLC4A5, SLC6A2, SLC8A2, SLC8A3, SLIT3, SNAP25, SNAP91, SNX32, SORCS1, SOX11, SPICE1, SRRM4, SRSF12, SSUH2, ST6GAL2, ST7-AS1, ST8SIA2, ST8SIA3, STARD9,
STMN2, STMN4, STOX2, SULT1C4, SVOP, SWT1, TAGLN3, TBX22, TCEAL2, TCEAL7, TENM4, TFAP2B, THAP2, THSD7A, TMEM100, TMEM119, TMEM130, TMEM151B, TMEM169, TMEM35A, TMEM74B, TMOD1, TNKS, TRIL, TRIM36,
TRIM46, TRO, TSIX, TSPAN18, TSPEAR-AS1, TTC8, TTC9B, TVP23A, UBE2D4, UCN, UNC13A, UNC5A, UNC5C, UNC79, UNC80, UVSSA, VGF, VIP, VPS37D, WBP2NL, WDR17, WDR86, XKR6, YPEL1, YPEL4,
ZBTB8B, ZC3H6, ZCCHC12, ZFP14, ZFR2, ZKSCAN7, ZNF233, ZNF25, ZNF333, ZNF334, ZNF382, ZNF397, ZNF423, ZNF436-AS1, ZNF513, ZNF529, ZNF536, ZNF555, ZNF599, ZNF662, ZNF704, ZNF749, ZNF792, ZNF853, ZSCAN21
